ataxia-telangiectasia-like disorder 2
Xenopus laevis, Alliance of Genome Resources disease annotations

An autosomal recessive cerebellar ataxia that is characterized by developmental delay, ataxia, and sensorineural hearing loss and that has material basis in homozygous mutation in the PCNA gene on chromosome 20p12.

Identifier: DOID:0081385
Synonyms: ATLD2; PCNA-related condition; PCNA-related progressive neurodegenerative photosensitivity syndrome
Parent terms: is a Ataxia Telangiectasia Like Disorder
Evidence codes: IEA electronic annotation

Associated genes (2):
- pcna.S (proliferating cell nuclear antigen S homeolog): implicated via orthology, IEA based on PCNA (Hsa)
- pcna.L (proliferating cell nuclear antigen L homeolog): implicated via orthology, IEA based on PCNA (Hsa)
